Organism: Homo sapiens
Source: Enrichr library PhenGenI Association 2021
Set type: genes mapped to variants associated with a trait
Resource: https://www.ncbi.nlm.nih.gov/gap/phegeni

Genes (16):
- SLC14A2 (solute carrier family 14 member 2)
- WDR81 (WD repeat domain 81)
- HPN-AS1 (HPN antisense RNA 1)
- ZCCHC2 (zinc finger CCHC-type containing 2)
- DYSF (dysferlin)
- RPS11 (ribosomal protein S11)
- HPN (hepsin)
- GCKR (glucokinase regulator)
- FRMD5 (FERM domain containing 5)
- PSMC3 (proteasome 26S subunit, ATPase 3)
- ACTBP9 (ACTB pseudogene 9)
- RPS20P10 (ribosomal protein S20 pseudogene 10)
- MIR22 (microRNA 22)
- MIR22HG (MIR22 host gene)
- SNORD35B (small nucleolar RNA, C/D box 35B)
- CHRNA3 (cholinergic receptor nicotinic alpha 3 subunit)

Set: Serum Albumin
